Organism: Homo sapiens
Source: Enrichr library Rummagene signatures
Set type: gene sets mined from supplementary tables of open-access papers
Resource: https://rummagene.com/

Labelled down (1615):
AATF, ABCB6, ABCB7, ABCD1, ABCD3, ABCF1, ABCG2, ABHD12, ABLIM1, ABT1, ACBD5, ACIN1, ACSL3, ACTB, ACTC1, ACTG1, ACTL6A, ACTN1, ACTN4, ACTR1A, ACTR2, ACTR3, ACTR5, ACTR8, ADAM10,
ADAR, ADCK1, ADCK5, ADNP, AFAP1, AFF1, AFF4, AFG3L2, AGAP1, AGK, AGPAT2, AGPAT3, AGPAT5, AGPS, AIFM1, AIMP1, AKAP17A, AKAP17BP, AKAP8L, ALDH3A2, ALG1, ALG12, ALG1L2, ALYREF, ANKHD1,
ANKHD1-EIF4EBP3, ANKRD11, AP2A1, AP2B1, AP2M1, AP2S1, API5, APOO, APOOL, ARGLU1, ARHGAP21, ARHGEF2, ARHGEF39, ARID1B, ARID5B, ARL6IP1, ARL6IP4, ARL6IP5, ARPC1B, ARPC2, ARPC3, ARPC5, ARPC5L, ASPH, ATAD1,
ATAD3A, ATAD3B, ATAD3C, ATN1, ATP1A1, ATP1B1, ATP1B3, ATP2A2, ATP5F1A, ATP5F1B, ATP5F1C, ATP5MK, ATP5PB, ATP5PD, ATP5PO, ATP6V0A1, ATP6V0D1, ATXN2, ATXN2L, AUP1, AURKB, AVEN, AXIN1, B3GAT3, B4GALT1,
B4GALT7, BAG1, BAG2, BANF1, BASP1, BAZ1A, BAZ1B, BBX, BCAP31, BCAS2, BCCIP, BCLAF1, BCOR, BIRC2, BIRC3, BIRC8, BLM, BMP2K, BMS1, BOP1, BPTF, BRD4, BRD7, BRI3BP, BRIX1,
BSG, BST2, BTF3, BUD13, BUD23, BYSL, BZW2, C1QBP, C4BPA, CAAP1, CACTIN, CAD, CALU, CANT1, CANX, CAPRIN1, CAPZA1, CAPZA2, CAPZB, CAV1, CAVIN1, CBX2, CBX3, CBX4, CBX5,
CBX8, CCDC124, CCDC127, CCDC137, CCDC47, CCDC59, CCDC86, CCN1, CCNK, CCNL1, CCNL2, CCNT1, CCNT2, CCT2, CCT3, CCT4, CCT7, CD2BP2, CD44, CD55, CD59, CD70, CDC40, CDC42, CDC42EP1,
CDC5L, CDC6, CDC73, CDCA2, CDIPT, CDK12, CDK13, CDK9, CEBPZ, CEBPZOS, CENATAC, CENPB, CEP170, CEPT1, CERS2, CFAP20, CFAP97, CFL1, CHAMP1, CHCHD3, CHCHD6, CHD1, CHD2, CHD3, CHD4,
CHD7, CHD8, CHERP, CHP1, CHPF2, CHTOP, CIRBP, CISD1, CISD2, CKAP4, CLCC1, CLINT1, CLK1, CLK2, CLK3, CLK4, CLPTM1, CLPTM1L, CLTA, CLTB, CLTC, CMSS1, CNOT1, COA3, COBL,
COIL, COMT, COMTD1, COPA, COPB1, COPB2, COPE, COPG1, COQ2, CORO1C, COX15, COX20, COX4I1, COX5A, COX6C, COX7A2, COX7A2P2, COXFA4, CPEB4, CPM, CPS1, CPSF1, CPSF2, CPSF3, CPSF4,
CPSF6, CPSF7, CPT1A, CSE1L, CSNK1G3, CSTF2, CSTF3, CTCF, CTR9, CTTN, CWC25, CXXC1, CYB5B, CYB5R3, CYBA, CYC1, DAB2, DAP3, DARS1, DAXX, DBN1, DCAF13, DCAF7, DCLRE1A, DDB1,
DDOST, DDRGK1, DDX1, DDX10, DDX17, DDX18, DDX20, DDX21, DDX23, DDX24, DDX27, DDX28, DDX31, DDX41, DDX42, DDX46, DDX47, DDX49, DDX5, DDX50, DDX51, DDX52, DDX54, DDX55, DDX56,
DDX6, DERL1, DGCR8, DHCR24, DHCR7, DHDDS, DHODH, DHRS13, DHRS3, DHRS7B, DHX15, DHX30, DHX33, DHX8, DHX9, DIAPH3, DIDO1, DIMT1, DIPK2A, DKC1, DLG5, DMAC2, DNAAF5, DNAJA1, DNAJA2,
DNAJA3, DNAJB12, DNAJC10, DNAJC11, DNAJC14, DNAJC15, DNAJC19, DNAJC25, DNAJC25-GNG10, DNAJC9, DNTTIP2, DOCK7, DPM1, DPY19L1, DRG1, DROSHA, DSG2, DSP, DST, DUSP11, DYNC1H1, DYNC2I1, DYRK1A, E4F1, EBNA1BP2,
EBP, ECT2, EED, EEF1B2, EEF1D, EEF1G, EEF2, EEIG2, EFHD2, EFTUD2, EGFR, EI24, EIF3A, EIF3B, EIF3D, EIF3F, EIF3G, EIF3I, EIF3L, EIF4A1, EIF4A3, EIF4G1, EIF6, ELOA, ELOB,
ELOC, ELOVL1, ELOVL5, EMD, EME1, ENDOD1, ENY2, EPB41L5, EPHX1, EPPK1, EPRS1, ERAL1, ERBIN, ERCC6, ERG28, ERGIC1, ERH, ERLIN1, ERLIN2, ERMP1, ESCO2, ESYT1, ESYT2, EWSR1, EXD2,
EXOG, EXT2, EXTL2, EZH2, FADS1, FADS3, FAF2, FAM120A, FAM120C, FAM162A, FAM20B, FAM3C, FAM53C, FAM76B, FANCD2, FANCI, FAR1, FARSA, FASN, FASTKD4, FAU, FBL, FBXL6, FCF1, FGF2,
FIP1L1, FIZ1, FKBP8, FLII, FLNA, FLNB, FLOT1, FLOT2, FLYWCH1, FMR1, FNDC3B, FOCAD, FOXJ3, FOXRED1, FTSJ3, FUBP3, FUS, FXR1, FXR2, G3BP1, G3BP2, GALNT1, GALNT2, GALNT6, GALNT7,
GAPDH, GAR1, GATA2, GATA6, GATAD2A, GATAD2B, GBF1, GCN1, GDF15, GDPD3, GEMIN4, GGCX, GHITM, GLCCI1, GLCE, GLE1, GLT8D1, GLT8D2, GLYR1, GNAI2, GNAI3, GNAS, GNB1, GNB2, GNB4,
GNG12, GNL2, GNL3, GNL3L, GOLGB1, GOLIM4, GOLM1, GOLM2, GOLT1B, GOSR1, GPAT4, GPATCH4, GPATCH8, GPD2, GPRC5A, GPX8, GRWD1, GSN, GTF2I, GTF3C1, GTPBP2, GTPBP4, H1-10, H1-2, H1-5,
H3C13, H3C14, H3C15, HABP4, HACD1, HACD2, HACD3, HADHA, HADHB, HAX1, HDAC1, HDAC2, HEATR1, HEXIM1, HEXIM2, HIGD1A, HIGD2A, HIGD2B, HMG20A, HMOX2, HNRNPA0, HNRNPA2B1, HNRNPA3, HNRNPAB, HNRNPC,
HNRNPCL1, HNRNPCL2, HNRNPCL4, HNRNPD, HNRNPDL, HNRNPF, HNRNPH1, HNRNPK, HNRNPL, HNRNPM, HNRNPR, HNRNPU, HNRNPUL1, HOXC11, HP1BP3, HPSE, HS2ST1, HSD17B10, HSD17B12, HSP90AA1, HSP90AA4P, HSP90AB1, HSP90AB3P, HSPA5, HSPA8,
HSPA9, HSPB1, HSPD1, HTRA2, IARS1, ICAM1, ICMT, IER3IP1, IK, IKBIP, ILF2, ILF3, IMMT, IMP3, IMP4, INF2, INO80, INO80C, INTS6, IPO5, IPO8, IQGAP1, IQSEC1, IRS2, ITPR1,
ITPR3, ITPRID2, JAGN1, JARID2, JMJD1C, JPH1, JUNB, JUP, KATNA1, KCTD10, KCTD13, KDELR1, KDELR2, KDM1A, KHDRBS1, KIAA1671, KIAA2013, KIF14, KIF18A, KIF18B, KIF1C, KLF10, KLF12, KLF13, KLF16,
KLF4, KLF5, KNOP1, KPNA1, KPNA2, KPNA3, KPNA4, KPNB1, KRAS, KRR1, KRT18, KRT2, KTN1, LAMA5, LAMTOR1, LARP1, LARP4, LARP4B, LARP7, LAS1L, LBR, LCLAT1, LEMD2, LENG8, LETM1,
LETMD1, LIMA1, LIMCH1, LMAN2, LMBRD2, LMF2, LMNA, LMNB1, LMO7, LONP1, LPCAT1, LPCAT3, LPGAT1, LRCH1, LRPPRC, LRRC59, LRRFIP2, LSG1, LSM10, LSM12, LSM14A, LSM14B, LSM2, LSM3, LSM4,
LSM5, LSM6, LSM8, LUC7L, LUC7L2, LUC7L3, LUZP1, LYAR, MACROH2A1, MAGED2, MAGOHB, MAGT1, MAN1B1, MAP7, MAP7D1, MARF1, MARK1, MARK2, MARK3, MATR3, MAZ, MBD2, MBD3, MBD4, MBOAT7,
MCAT, MCM3, MCRIP2, MCTP2, MCU, MEAF6, MED19, MEPCE, MEST, METTL17, MFAP1, MFN2, MGAT2, MGST1, MGST2, MGST3, MICU1, MICU2, MIDEAS, MIEF1, MIOS, MISP, MKI67, MKKS, MLLT1,
MNT, MOGS, MORF4L2, MPC2, MPDU1, MPG, MPHOSPH10, MPHOSPH8, MPRIP, MPV17, MPV17L, MPV17L2, MRM1, MRM3, MRPL15, MRPL16, MRPL17, MRPL22, MRPL3, MRPL36, MRPL4, MRPL40, MRPL41, MRPL44, MRPL46,
MRPL48, MRPL50, MRPS10, MRPS12, MRPS2, MRPS23, MRPS27, MRPS28, MRPS34, MRPS7, MRPS9, MRTO4, MSI2, MSN, MT-CO2, MTA2, MTA3, MTARC1, MTARC2, MTCH1, MTCH2, MTCL1, MTCL2, MTDH, MTFP1,
MTFR1, MTOR, MTPAP, MTREX, MTX2, MUS81, MYBBP1A, MYCBP, MYH10, MYH14, MYH9, MYL12A, MYL12B, MYL6, MYL6B, MYO18A, MYO19, MYO1B, MYO1C, MYO1E, MYO5B, MYO5C, MYO6, MYPN, NAA11,
NACA, NAP1L1, NAT10, NCAPD2, NCBP2AS2, NCOA5, NCOR2, NDC1, NDUFA11, NDUFA13, NDUFA8, NDUFA9, NDUFB10, NDUFB3, NDUFB5, NDUFB6, NDUFS7, NDUFS8, NEXN, NF2, NFIC, NFKBIL1, NFRKB, NFX1, NHP2,
NHSL3, NIFK, NIP7, NIPBL, NKAP, NKRF, NOA1, NOB1, NOC2L, NOC4L, NOL12, NOL6, NOL7, NOL8, NOL9, NOM1, NONO, NOP10, NOP14, NOP16, NOP2, NOP53, NOP56, NOP58, NOP9,
NPM1, NR4A3, NSA2, NSUN2, NSUN5, NSUN5P2, NTHL1, NUAK2, NUCLEOLIN, NUDT21, NUFIP1, NUFIP2, NUMA1, NUP133, NUP153, NUP155, NUP205, NUP210, NUP35, NUP50, NUP62, NUP93, NUP98, NUS1, NUSAP1,
NXF1, NXT1, NXT2, OCIAD1, ODF2, OGFOD3, OMA1, ORMDL1, OSBPL3, OTULINL, OXA1L, P4HB, PABPC4, PABPN1, PACSIN3, PAF1, PAK1IP1, PALM2AKAP2, PARL, PARP1, PATL1, PATZ1, PAXBP1, PBRM1, PBXIP1,
PCBP1, PCBP2, PCF11, PCGF2, PCID2, PDCD11, PDCD4, PDE3A, PDIA3, PDS5A, PEG10, PELO, PELP1, PES1, PEX1, PEX11B, PEX16, PEX3, PGAM5, PGRMC2, PGS1, PHB1, PHB2, PHC2, PHC3,
PHF10, PHF14, PHF3, PHF5A, PHF6, PHGDH, PHLDA1, PHLDB2, PHRF1, PICALM, PIGK, PIGO, PIGS, PIGT, PIK3C2A, PIMREG, PIP5K1A, PISD, PKM, PKP2, PKP3, PLCD3, PLD1, PLEC, PLEKHA5,
PLEKHG3, PLGRKT, PLRG1, PLS1, PLS3, PNKD, PNN, PNPLA6, POGZ, POLDIP3, POLR1D, POLR1E, POLR2A, POLR2B, POLR2C, POLRMT, POM121, POM121B, POM121C, POMGNT2, PON2, POP1, PPHLN1, PPIA, PPIB,
PPIG, PPIL1, PPIL4, PPM1L, PPP1CA, PPP1CB, PPP1CC, PPP1R10, PPP1R12A, PPP1R13L, PPP1R9B, PQBP1, PRC1, PREB, PRICKLE3, PRKAR2A, PRKDC, PRMT1, PRMT3, PRP4K, PRPF19, PRPF3, PRPF31, PRPF38A, PRPF38B,
PRPF4, PRPF40A, PRPF6, PRPF8, PRR3, PRRC2A, PRRC2B, PRRC2C, PRSS23, PRSS56, PSIP1, PSMA2, PSMA4, PSMA5, PSMB1, PSMB3, PSMC3, PSMD3, PSPC1, PTDSS1, PTGES, PTPMT1, PTPRF, PTRH1, PTRH2,
PUF60, PUM3, PWP1, PXMP2, QPCTL, QSOX2, RAB11FIP5, RAB13, RAB34, RABL3, RACK1, RAE1, RAI14, RALA, RALY, RAN, RANBP2, RANGAP1, RAP1A, RARS1, RAVER1, RBBP4, RBBP6, RBBP7, RBM10,
RBM12B, RBM14, RBM14-RBM4, RBM15, RBM15B, RBM17, RBM25, RBM26, RBM27, RBM28, RBM3, RBM33, RBM39, RBM42, RBM5, RBM6, RBMX, RBMX2, RCL1, RCN1, RCN2, RCOR1, RDH10, RECQL4, REEP3,
REEP4, REEP5, REEP6, REPIN1, RER1, REXO4, RFC1, RFC2, RFC3, RFC4, RFC5, RHBDD2, RHOF, RHOT2, RIF1, RING1, RIOX1, RMDN3, RNF111, RNF169, RNF2, RNGTT, RNPS1, ROMO1, RP9,
RPF1, RPF2, RPL10A, RPL11, RPL12, RPL13, RPL14, RPL15, RPL18, RPL18A, RPL19, RPL21, RPL22, RPL22L1, RPL23, RPL23A, RPL24, RPL27, RPL27A, RPL28, RPL29, RPL3, RPL30, RPL31, RPL32,
RPL34, RPL35A, RPL36, RPL37A, RPL37AP8, RPL38, RPL4, RPL5, RPL6, RPL7, RPL7A, RPL7L1, RPL8, RPL9, RPLP1, RPLP2, RPN1, RPN2, RPP30, RPRD2, RPS11, RPS12, RPS13, RPS14, RPS15,
RPS15A, RPS16, RPS17, RPS18, RPS19, RPS19BP1, RPS2, RPS20, RPS21, RPS23, RPS24, RPS25, RPS27, RPS27L, RPS28, RPS29, RPS3, RPS3A, RPS4X, RPS5, RPS6, RPS7, RPS8, RPS9, RPSA,
RPSA2, RPUSD4, RRBP1, RRP1, RRP12, RRP15, RRP1B, RRP36, RRP7A, RRP7BP, RRP8, RRS1, RSBN1, RSBN1L, RSL1D1, RSRC2, RTCB, RTN4, RTRAF, RUVBL1, RUVBL2, RXYLT1, S100A10, S100A6, SAFB,
SAFB2, SAMD1, SAMM50, SAP18, SAP30BP, SART1, SCAF1, SCAF11, SCAMP3, SCARB1, SCCPDH, SCD, SCNM1, SCO1, SEC11A, SEC13, SEC16A, SEC22B, SEC61A1, SEC61B, SEC61G, SEC62, SEC63, SEH1L, SELENOS,
SEMA3B, SEMG1, SEMG2, SENP1, SENP2, SERBP1, SETD1B, SETD2, SF1, SF3A1, SF3A2, SF3A3, SF3B1, SF3B2, SF3B3, SF3B4, SF3B5, SF3B6, SFPQ, SFSWAP, SFT2D2, SFT2D3, SFXN1, SFXN3, SFXN4,
SGPL1, SIGMAR1, SIRT7, SKIC8, SKP1, SLC16A1, SLC16A3, SLC1A3, SLC25A1, SLC25A11, SLC25A12, SLC25A13, SLC25A15, SLC25A17, SLC25A19, SLC25A22, SLC25A24, SLC25A3, SLC25A32, SLC25A35, SLC25A4, SLC25A40, SLC25A5, SLC27A2, SLC27A4,
SLC2A1, SLC30A1, SLC30A7, SLC33A2, SLC35B2, SLC35E1, SLC35F2, SLC35F6, SLC38A2, SLC39A10, SLC39A14, SLC39A6, SLC39A7, SLC3A2, SLC43A3, SLC5A6, SLC67A1, SLC7A5, SLTM, SLX9, SMARCA2, SMARCA4, SMARCA5, SMARCB1, SMARCC1,
SMARCC2, SMARCE1, SMIM20, SMPD4, SMU1, SNIP1, SNRNP200, SNRNP27, SNRNP40, SNRNP48, SNRNP70, SNRPA, SNRPA1, SNRPB2, SNRPC, SNRPD1, SNRPD2, SNRPD3, SNRPE, SNRPF, SNU13, SNW1, SOAT1, SON, SP1,
SP2, SP3, SPATS2, SPATS2L, SPCS1, SPCS3, SPECC1, SPOUT1, SPTAN1, SPTBN1, SPTBN2, SPTY2D1, SQSTM1, SREK1, SRP14, SRP68, SRP72, SRP9, SRPRA, SRPRB, SRRM1, SRRM2, SRSF10, SRSF11, SRSF2,
SRSF3, SRSF5, SRSF7, SRSF8, SS18, SSR1, SSR3, SSR4, SSRP1, ST3GAL4, STEEP1, STOM, STOML2, STON2, STRBP, STT3A, SUB1, SUGP2, SUN1, SUN2, SUPT16H, SURF4, SUZ12, SVIL, SYMPK,
SYNCRIP, SYNPO, TAF1, TAF10, TAF15, TAF1L, TAF2, TAF4, TAF5, TAF6, TAF8, TAF9, TAMM41, TAP1, TAP2, TASOR, TBL1XR1, TBL2, TCOF1, TECR, TELO2, TENT4A, TENT4B, TEX10, TFAM,
TFAP2A, TFAP2C, TFB1M, TFB2M, TFG, TFIP11, TFRC, THAP11, THEM6, THOC2, THRAP3, TIMM10, TIMM10B, TIMM17A, TIMM17B, TIMM21, TIMM29, TIMM44, TIMM50, TIMM9, TIMMDC1, TIMP3, TLCD1, TM9SF3, TM9SF4,
TMA16, TMCO1, TMED10, TMED9, TMEM106B, TMEM109, TMEM126A, TMEM126B, TMEM14B, TMEM14C, TMEM14DP, TMEM14EP, TMEM165, TMEM167A, TMEM177, TMEM201, TMEM205, TMEM214, TMEM223, TMEM256, TMEM33, TMEM41A, TMEM41B, TMEM43, TMEM97,
TMOD1, TMOD3, TMPO, TMTC3, TNFAIP1, TNPO1, TNS1, TNS2, TOE1, TOMM20, TOMM22, TOMM70, TOP1, TOP2A, TOP2B, TOX4, TPM1, TPM4, TPR, TPX2, TRA2A, TRA2B, TRAM1, TRIM27, TRIM28,
TRIP12, TRIQK, TRMT10C, TRMT112, TRMT1L, TRMT2A, TSLIG3A, TSLIG3B, TSPO, TSPYL1, TSPYL6, TSR1, TTC14, TTI1, TUBA1A, TUBA1B, TUBA1C, TUBA4A, TUBB, TUBB4A, TUBB4B, TUBB6, TWNK, TXNL4A, TYK2,
U2AF1, U2AF2, U2SURP, UBAP2, UBAP2L, UBE2G2, UBN1, UBTF, UCHL5, UFL1, UGT8, UNC93B1, UPF1, UQCC5, UQCC6, UQCR10, UQCRH, UQCRHL, UQCRQ, USP30, USP36, USP39, USP42, USP7, UST,
UTP11, UTP14A, UTP14C, UTP15, UTP18, UTP20, UTP23, UTP3, UXS1, VANGL1, VAPA, VAPB, VARS1, VCP, VDAC1, VDAC2, VDAC3, VEZF1, VGLL3, VIM, VIRMA, VKORC1L1, VPS72, VRK2, VTN,
VWA8, WAC, WBP11, WDR12, WDR24, WDR3, WDR33, WDR46, WDR5, WDR59, WDR6, WDR82, WTAP, XAB2, XIAP, XPO1, XPO5, XPO7, XRCC6, XRN1, XRN2, XXYLT1, YBX1, YBX3, YES1,
YIF1A, YIF1B, YIPF3, YIPF4, YIPF5, YIPF6, YLPM1, YME1L1, YTHDC1, YWHAE, YWHAQ, YY1, ZBTB21, ZBTB24, ZBTB43, ZBTB7A, ZBTB9, ZC3H13, ZC3H14, ZC3H15, ZC3H18, ZC3H4, ZC3HAV1, ZCCHC17, ZCCHC4,
ZCCHC8, ZEB1, ZFC3H1, ZFPL1, ZFR, ZGPAT, ZIC2, ZKSCAN3, ZKSCAN4, ZKSCAN8, ZMPSTE24, ZMYND11, ZNF146, ZNF148, ZNF24, ZNF250, ZNF263, ZNF276, ZNF277, ZNF281, ZNF316, ZNF326, ZNF408, ZNF444, ZNF512B,
ZNF593, ZNF622, ZNF629, ZNF638, ZNF644, ZNF646, ZNF652, ZNF668, ZNF687, ZNF691, ZNF740, ZNF768, ZNF787, ZNF8, ZSCAN29

Gene set: PMC7810383-abc8590 Table S6.xlsx-pull-down BIRC3BIR3vsXIAPBIR1-Unnamed 2
Study: PMC7810383
